dialeptic seizures
Homo sapiens, Harmonizome dataset HPO Gene-Disease Associations

Seizures characterized by impaired consciousness. (Human Phenotype Ontology, HP_0011146)

Link: http://compbio.charite.de/hpoweb/showterm?id=HP:0011146
Set type: phenotype
Association: gene-phenotype associations by mapping disease genes to disease phenotypes
Measurement: association by data aggregation

Genes (21):
ALDH5A1 CHD2 CLN8 CSTB DHFR EPM2A FIG4 GABRA1 GABRB3 GABRG2 GOSR2 KCNMA1 LGI1 NHLRC1 PCDH19 SCN1A SCN1B SCN2A SCN9A SZT2 TSC1
